Transmembrane protein: seven transmembrane receptor: srg
Caenorhabditis elegans, WormCat

Genes (62):
- srg-26 (Serpentine receptor class gamma)
- srg-51 (Serpentine receptor class gamma)
- srg-11 (Serpentine receptor class gamma-11)
- srg-41 (Serpentine receptor class gamma)
- srg-31 (Serpentine receptor class gamma-31)
- srg-61 (Serpentine receptor class gamma)
- srg-55 (Serpentine receptor class gamma)
- srg-4 (Serpentine receptor class gamma-4)
- srg-39 (Serpentine receptor class gamma)
- srg-15 (Serpentine receptor class gamma-15)
- srg-68 (Serpentine receptor class gamma)
- srg-7 (Serpentine receptor class gamma-7)
- srg-45 (Serpentine receptor class gamma)
- srg-27 (Serpentine receptor class gamma)
- srg-66 (Serpentine receptor class gamma)
- srg-54 (Serpentine receptor class gamma)
- srg-8 (Serpentine receptor class gamma-8)
- srg-67 (Serpentine receptor class gamma)
- srg-42 (Serpentine receptor class gamma)
- srg-5 (Serpentine receptor class gamma-5)
- srg-17 (Serpentine receptor class gamma-17)
- srg-56 (Serpentine receptor class gamma)
- srg-28 (Serpentine receptor class gamma)
- srg-16 (Serpentine receptor class gamma-16)
- srg-47 (Serpentine receptor class gamma-47)
- srg-46 (Serpentine receptor class gamma-46)
- srg-65 (Serpentine receptor class gamma)
- srg-2 (Serpentine receptor class gamma-2)
- srg-6 (Serpentine receptor class gamma-6)
- srg-24 (Serpentine receptor class gamma)
- srg-1 (Serpentine receptor class gamma-1)
- srg-22 (Serpentine receptor class gamma)
- srg-30 (Serpentine receptor class gamma-30)
- srg-40 (Serpentine receptor class gamma)
- srg-13 (Serpentine receptor class gamma-13)
- srg-59 (Serpentine receptor class gamma)
- srg-14 (Serpentine receptor class gamma-14)
- srg-60 (Serpentine receptor class gamma)
- srg-23 (Serpentine receptor class gamma)
- srg-36 (Serpentine receptor class gamma)
- srg-20 (Serpentine receptor class gamma-20)
- srg-34 (Serpentine receptor class gamma)
- srg-3 (Serpentine receptor class gamma-3)
- srg-53 (Serpentine receptor class gamma-53)
- srg-62 (Serpentine receptor class gamma)
- srg-48 (Serpentine receptor class gamma)
- srg-58 (Serpentine receptor class gamma)
- srg-37 (Serpentine receptor class gamma)
- srg-10 (Serpentine receptor class gamma-10)
- srg-21 (Serpentine receptor class gamma)
- srg-9 (Serpentine receptor class gamma-9)
- srg-57 (Serpentine receptor class gamma)
- srg-33 (Serpentine receptor class gamma-33)
- srg-44 (Serpentine receptor class gamma)
- srg-50 (Serpentine receptor class gamma)
- srg-64 (Serpentine receptor class gamma)
- srg-69 (Serpentine receptor class gamma-69)
- srg-32 (Serpentine receptor class gamma)
- srg-29 (Serpentine receptor class gamma)
- srg-25 (Serpentine receptor class gamma)
- R13A5.15 (Serpentine receptor class gamma)
- srg-38 (Serpentine receptor class gamma)
